# detection of mechanical stimulus involved in sensory perception (GO:0050974)

Organism: Caenorhabditis elegans
Source: WormEnrichr library Coexpression Predicted GO Biological Process 2018
Set type: genes predicted for the term from their co-expression with genes already linked to it

Genes (200):
mps-1, unc-77, klu-1, odr-2, unc-10, dat-1, mec-18, unc-18, nlp-14, gar-1, mec-12, cle-1, unc-14, gly-12, tyra-3, qui-1, rimb-1, snn-1, daf-7, nlp-1, mec-1, cmk-1, syd-1, twk-17, flp-9,
cpna-4, tmc-1, cpna-5, ptp-3, lgc-58, sng-1, rab-3, tbc-8, gcy-8, gcy-32, ckr-2, mgl-3, cdka-1, nca-2, lgc-41, des-2, gbb-2, unc-80, ccb-1, osm-5, lgc-4, cho-1, unc-17, mec-7, pde-1,
ncx-5, sbt-1, daf-38, dop-1, pdfr-1, lgc-46, gcy-18, dop-5, F26E4.3, deg-3, flp-12, acr-23, twk-43, tom-1, marc-5, ida-1, unc-25, mec-10, glr-5, aex-3, lgc-24, kin-1, lgc-12, aex-2, snt-7,
unc-58, madd-4, rgs-3, ser-2, trp-1, acy-2, rbf-1, mec-9, eat-4, mec-4, slo-2, lron-14, rga-6, unc-9, egl-36, unc-122, rab-37, flp-8, kcc-2, npr-18, srh-130, mcp-1, tbc-16, F43C9.2, cup-4,
unc-86, sol-1, dop-2, plc-1, unc-43, mec-3, F10E7.9, twk-48, lim-4, kvs-1, F21D12.3, lgc-26, egl-2, snt-4, capa-1, cwp-5, cab-1, lite-1, npr-3, cat-1, snt-1, ift-139, ceh-23, gpa-3, unc-104,
unc-79, acr-12, gnrr-4, ser-7, unc-13, cal-4, unc-30, F09G8.5, tag-180, sra-12, lgc-56, tig-2, acr-14, bug-1, mec-2, exp-1, irk-1, unc-4, trk-1, twk-29, egl-23, npr-28, cdkl-1, cka-2, npr-16,
inpp-1, dop-3, cha-1, scd-2, ZK470.1, glc-3, unc-47, Y57G11C.22, unc-41, gar-2, lgc-57, amt-3, tbc-18, unc-8, lgc-38, pde-4, lgc-39, ptl-1, unc-103, ubc-17, acr-2, unc-36, avr-14, glr-1, ncx-4,
sad-1, mec-17, flp-1, tyra-2, npr-26, gsa-1, sem-4, nmr-1, dyn-1, jnk-1, kin-29, acy-1, unc-2, ins-3, che-12, lgc-36, mod-1, egl-47, daf-37, egl-21, abts-3, npr-27, snet-1, clip-1, srd-28
